5'-3' exonuclease activity
Bos taurus, Gene Ontology annotations

Catalysis of the hydrolysis of ester linkages within nucleic acids by removing nucleotide residues from the 5' end.

Identifier: GO:0008409
Parent terms: is a exonuclease activity
Child terms with annotated genes: 5'-3' RNA exonuclease activity (6); 5'-3' DNA exonuclease activity (4)
Aspect: molecular function
Evidence codes: IBA biological aspect of ancestor; IEA electronic annotation; ISS sequence or structural similarity

Genes annotated directly (4):
- EXOG (exo/endonuclease G): enables, IBA; IEA
- DXO (decapping exoribonuclease): enables, ISS
- TRIR (telomerase RNA component interacting RNase): enables, IEA; IBA
- FEN1 (flap structure-specific endonuclease 1): enables, IBA; IEA

Genes annotated directly: enables, IEA (6):
- A0A3Q1LZ38
- XRN1 (5'-3' exoribonuclease 1)
- DCLRE1C (DNA cross-link repair 1C)
- FAN1 (FANCD2 and FANCI associated nuclease 1)
- XRN2 (5'-3' exoribonuclease 2)
- DCLRE1B (DNA cross-link repair 1B)

Further genes annotated to more specific terms (6):
CPSF3 DCP2 EXO1 EXO5 PLD3 PLD4
